Organism: Homo sapiens
Source: Enrichr library Jensen COMPARTMENTS
Set type: proteins located in a subcellular compartment
Resource: http://compartments.jensenlab.org/

Genes (95):
- AHCTF1 (AT-hook containing transcription factor 1)
- AKAP8 (A-kinase anchoring protein 8)
- AKAP8L (A-kinase anchoring protein 8 like)
- ALOX5 (arachidonate 5-lipoxygenase)
- ARFGEF1 (ARF guanine nucleotide exchange factor 1)
- ATN1 (atrophin 1)
- ATXN1 (ataxin 1)
- ATXN3 (ataxin 3)
- ATXN7 (ataxin 7)
- BLM (BLM RecQ like helicase)
- CAD (carbamoyl-phosphate synthetase 2, aspartate transcarbamylase, and dihydroorotase)
- CASK (calcium/calmodulin dependent serine protein kinase)
- CEBPB (CCAAT enhancer binding protein beta)
- CENPF (centromere protein F)
- CENPW (centromere protein W)
- CFL1 (cofilin 1)
- CFL2 (cofilin 2)
- CHMP1A (charged multivesicular body protein 1A)
- CLIC4 (CLIC family member 4)
- CXXC1 (CXXC finger protein 1)
- DCAF7 (DDB1 and CUL4 associated factor 7)
- DDX39B (DExD-box helicase 39B)
- DNMT3A (DNA methyltransferase 3 alpha)
- DNTT (DNA nucleotidylexotransferase)
- ENC1 (ectodermal-neural cortex 1)
- ERCC8 (ERCC excision repair 8, CSA ubiquitin ligase complex subunit)
- FIGN (fidgetin, microtubule severing factor)
- GFI1 (growth factor independent 1 transcriptional repressor)
- GFI1B (growth factor independent 1B transcriptional repressor)
- GHRHR (growth hormone releasing hormone receptor)
- GMCL1 (germ cell-less 1, spermatogenesis associated)
- HAT1 (histone acetyltransferase 1)
- HLCS (holocarboxylase synthetase)
- HNRNPM (heterogeneous nuclear ribonucleoprotein M)
- JAK2 (Janus kinase 2)
- KIF4A (kinesin family member 4A)
- KIF4B (kinesin family member 4B)
- KIN (Kin17 DNA and RNA binding protein)
- KRT8 (keratin 8)
- LMNB1 (lamin B1)
- LRIF1 (ligand dependent nuclear receptor interacting factor 1)
- MAEA (macrophage erythroblast attacher, E3 ubiquitin ligase)
- MATR3 (matrin 3)
- MBD1 (methyl-CpG binding domain protein 1)
- MEN1 (menin 1)
- MORC3 (MORC family CW-type zinc finger 3)
- MYB (MYB proto-oncogene, transcription factor)
- NCOR2 (nuclear receptor corepressor 2)
- NONO (non-POU domain containing octamer binding)
- NSMF (NMDA receptor synaptonuclear signaling and neuronal migration factor)
- NUFIP1 (nuclear FMR1 interacting protein 1)
- NUMA1 (nuclear mitotic apparatus protein 1)
- OGG1 (8-oxoguanine DNA glycosylase)
- PAXIP1 (PAX interacting protein 1)
- PHACTR3 (phosphatase and actin regulator 3)
- PHB2 (prohibitin 2)
- PHF5A (PHD finger protein 5A)
- PIAS4 (protein inhibitor of activated STAT 4)
- PML (PML nuclear body scaffold)
- POLA1 (DNA polymerase alpha 1, catalytic subunit)
- PPIG (peptidylprolyl isomerase G)
- PRKCD (protein kinase C delta)
- PRKCZ (protein kinase C zeta)
- PRPF40A (pre-mRNA processing factor 40A)
- PSMA6 (proteasome 20S subunit alpha 6)
- PSPC1 (paraspeckle component 1)
- RGS12 (regulator of G protein signaling 12)
- RNASEL (ribonuclease L)
- RUNX1T1 (RUNX1 partner transcriptional co-repressor 1)
- RUVBL1 (RuvB like AAA ATPase 1)
- RUVBL2 (RuvB like AAA ATPase 2)
- SATB1 (SATB homeobox 1)
- SATB2 (SATB homeobox 2)
- SCAF8 (SR-related CTD associated factor 8)
- SFPQ (splicing factor proline and glutamine rich)
- SMARCAD1 (SNF2 related chromatin remodeling ATPase with DExD box 1)
- SMC3 (structural maintenance of chromosomes 3)
- SNW1 (SNW domain containing 1)
- SORBS1 (sorbin and SH3 domain containing 1)
- SPARC (secreted protein acidic and cysteine rich)
- SPTBN4 (spectrin beta, non-erythrocytic 4)
- SRPK1 (SRSF protein kinase 1)
- SRRM1 (serine and arginine repetitive matrix 1)
- TENM1 (teneurin transmembrane protein 1)
- TEP1 (telomerase associated protein 1)
- TGFB1I1 (transforming growth factor beta 1 induced transcript 1)
- THOC1 (THO complex subunit 1)
- TINF2 (TERF1 interacting nuclear factor 2)
- TP53 (tumor protein p53)
- XPOT (exportin for tRNA)
- YEATS4 (YEATS domain containing 4)
- YY1 (YY1 transcription factor)
- ZNF326 (zinc finger protein 326)
- ZNF350 (zinc finger protein 350)
- ZNF703 (zinc finger protein 703)

Gene set: Nuclear matrix
